PABPC4L
Homo sapiens, Harmonizome dataset Pathway Commons Protein-Protein Interactions

poly(A) binding protein, cytoplasmic 4-like.  (NCBI Entrez Gene Database, 132430)

Link: http://www.ncbi.nlm.nih.gov/gene/132430
Set type: interacting protein
Association: protein-protein associations from low-throughput or high-throughput protein-protein interaction data
Measurement: association by data aggregation

Genes (8):
CORO1B, DDX6, L1RE1, LARP7, MOV10, RO60, UPF1, ZCCHC3
